Organism: Homo sapiens
Source: Harmonizome dataset Reactome Pathways 2024
Set type: pathway
Association: protein-pathway associations from curated pathways
Measurement: association by literature curation

Genes (34):
RGS9BP, GRK4, CNGA1, GNAT1, NMT1, RCVRN, PRKCA, PDE6B, METAP2, GUCA1C, PRKCQ, GUCA1A, GNB5, RGS9, CAMKMT, SLC24A1, GUCY2D, METAP1, GRK1, GNGT1, GRK7, GNB1, PDE6A, PPEF1, SAG,
GUCA1B, GUCY2F, PDE6G, CALM1, FNTB, RHO, NMT2, FNTA, CNGB1

Gene list: The phototransduction cascade
Link: https://reactome.org/PathwayBrowser/#/R-HSA-2514856
